GO term: pyrimidine-nucleoside phosphorylase activity
Species: Rattus norvegicus
Database: Gene Ontology annotations
Description: Catalysis of the reaction: pyrimidine nucleoside + phosphate = pyrimidine + alpha-D-ribose 1-phosphate.
Identifier: GO:0016154
Parent terms: is a pentosyltransferase activity
Child terms with annotated genes: uridine phosphorylase activity (2); thymidine phosphorylase activity (3); deoxyuridine phosphorylase activity (2)
Aspect: molecular function
Evidence codes: IEA electronic annotation; ISO sequence orthology

Genes annotated directly (2):
- Tymp (thymidine phosphorylase): enables, IEA
- Upp2 (uridine phosphorylase 2): enables, IEA; ISO

Further genes annotated to more specific terms (1):
- Upp1 (uridine phosphorylase 1)
